GO Molecular Function Annotations 2015
Organism: Homo sapiens
Source: Harmonizome

beta-n-acetylhexosaminidase activity: GM2A, HEXA, HEXB, HEXD, OGA
  Catalysis of the hydrolysis of terminal non-reducing N-acetyl-D-hexosamine residues in N-acetyl-beta-D-hexosaminides. (Gene Ontology, GO_0004563)
norepinephrine:sodium symporter activity: SLC6A2
  Catalysis of the transfer of a solute or solutes from one side of a membrane to the other according to the reaction: norepinephrine(out) + Na+(out) = norepinephrine(in) + Na+(in). (Gene Ontology, GO_0005334)
carbonyl reductase (nadph) activity: CBR1, CBR3, DHRS2, DHRS4
  Catalysis of the reaction: R-CHOH-R' + NADP+ = R-CO-R' + NADPH + H+. (Gene Ontology, GO_0004090)
aminomethyltransferase activity: AMT, GCSH
  Catalysis of the reaction: (6S)-tetrahydrofolate + S-aminomethyldihydrolipoylprotein = (6R)-5,10-methylenetetrahydrofolate + NH3 + dihydrolipoylprotein. (Gene Ontology, GO_0004047)
alanine-trna ligase activity: AARS1, AARS2
  Catalysis of the reaction: ATP + L-alanine + tRNA(Ala) = AMP + diphosphate + L-alanyl-tRNA(Ala). (Gene Ontology, GO_0004813)
guanosine-diphosphatase activity: ENTPD5
  Catalysis of the reaction: GDP + H2O = GMP + phosphate. (Gene Ontology, GO_0004382)
cd8 receptor binding: FYN, LCK
  Interacting selectively and non-covalently with a CD8, a receptor found on the surface of thymocytes and cytotoxic and suppressor T-lymphocytes. (Gene Ontology, GO_0042610)
interleukin-11 receptor activity: IL6ST
  Combining with interleukin-11 and transmitting the signal from one side of the membrane to the other to initiate a change in cell activity. (Gene Ontology, GO_0004921)
amidase activity: ACR
  Catalysis of the reaction: a monocarboxylic acid amide + H2O = a monocarboxylate + NH3. (Gene Ontology, GO_0004040)
structural constituent of bone: BGLAP, MGP
  The action of a molecule that contributes to the structural integrity of bone. (Gene Ontology, GO_0008147)
molybdopterin adenylyltransferase activity: GPHN
  Catalysis of the reaction ATP + molybdopterin = diphosphate + adenylyl-molybdopterin. (Gene Ontology, GO_0061598)
trna (cytosine-5-)-methyltransferase activity: NSUN2
  Catalysis of the reaction: S-adenosyl-L-methionine + tRNA = S-adenosyl-L-homocysteine + tRNA containing 5-methylcytosine. (Gene Ontology, GO_0016428)
s-formylglutathione hydrolase activity: ESD
  Catalysis of the reaction: S-formylglutathione + H(2)O = formate + glutathione + H(+). (Gene Ontology, GO_0018738)
lactase activity: LCT
  Catalysis of the reaction: lactose + H2O = D-glucose + D-galactose. (Gene Ontology, GO_0000016)
sphingomyelin synthase activity: SGMS1, SGMS2
  Catalysis of the reaction: 1,2-diacyl-sn-glycero-3-phosphocholine + ceramide = 1,2-diacyl-sn-glycerol + sphingomyelin. (Gene Ontology, GO_0033188)
udp-n-acetylglucosamine 4-epimerase activity: GALE
  Catalysis of the reaction: UDP-N-acetyl-D-glucosamine = UDP-N-acetyl-D-galactosamine. (Gene Ontology, GO_0003974)
biotin carboxylase activity: ACACA, ACACB, BTD, MCCC1, PC, PCCA
  Catalysis of the reaction: ATP + biotin-carboxyl-carrier protein + CO2 = ADP + phosphate + carboxybiotin-carboxyl-carrier protein. (Gene Ontology, GO_0004075)
keratan sulfotransferase activity: CHST1
  Catalysis of the reaction: 3'-phosphoadenosine 5'-phosphosulfate + keratan = adenosine 3',5'-bisphosphate + keratan 6'-sulfate. (Gene Ontology, GO_0045130)
oligo-1,6-glucosidase activity: SI
  Catalysis of the hydrolysis of (1->6)-alpha-D-glucosidic linkages in some oligosaccharides produced from starch and glycogen by alpha-amylase, and in isomaltose. Releases a free alpha-D-glucose. (Gene Ontology, GO_0004574)
itp diphosphatase activity: ITPA
  Catalysis of the reaction: ITP + H2O = IMP + diphosphate. (Gene Ontology, GO_0036220)
ubiquitin-like protein-specific isopeptidase activity: USPL1
trna (guanine) methyltransferase activity: METTL1, TRMT1, TRMT1L, TRMT5, WDR4
  Catalysis of the reaction: S-adenosyl-L-methionine + tRNA = S-adenosyl-L-homocysteine + tRNA containing methylguanine. (Gene Ontology, GO_0016423)
amylase activity: AMY2A, AMY2B, MGAM
  Catalysis of the hydrolysis of amylose or an amylose derivative. (Gene Ontology, GO_0016160)
utp-monosaccharide-1-phosphate uridylyltransferase activity: UGP2
  Catalysis of the reaction: UTP + a monosaccharide 1-phosphate = diphosphate + UDP-monosaccharide. (Gene Ontology, GO_0051748)
2-polyprenyl-6-methoxy-1,4-benzoquinone methyltransferase activity: COQ3
  Catalysis of the reaction: 2-polyprenyl-6-methoxy-1,4-benzoquinone + S-adenosyl-L-methionine = 2-polyprenyl-3-methyl-6-methoxy-1,4-benzoquinone + S-adenosyl-L-homocysteine. (Gene Ontology, GO_0008425)
sulfinoalanine decarboxylase activity: CSAD, GADL1
  Catalysis of the reaction: 3-sulfino-L-alanine = hypotaurine + CO2. (Gene Ontology, GO_0004782)
follicle-stimulating hormone receptor activity: FSHR
  Combining with follicle-stimulating hormone to initiate a change in cell activity. (Gene Ontology, GO_0004963)
apolipoprotein a-i binding: ABCA1, LCAT, SCARB1
  Interacting selectively and non-covalently with apolipoprotein A-I. (Gene Ontology, GO_0034186)
aliphatic-amine oxidase activity: AOC2, AOC3
  Catalysis of the reaction: an aliphatic amine + H2O + O2 = an aldehyde + NH3 + hydrogen peroxide + H+. (Gene Ontology, GO_0052595)
n-acetylneuraminate lyase activity: NPL
  Catalysis of the reaction: N-acetylneuraminate = N-acetyl-D-mannosamine + pyruvate. (Gene Ontology, GO_0008747)
